Organism: Mus musculus
Source: CellMarker 2.0
Tissue: Bone marrow
Condition: Lung Cancer

Marker genes (1):
- Cdh5 (cadherin 5): experiment (PMID 30979687)

Cell type: Endothelial cell, Bone marrow, Lung Cancer
Cell Ontology: CL:0000115
Papers: MUC5A (goblet cell marker), KRT5 (basal epithelial cell marker), SFTPD (secretory cell marker), EPCAM (pan-epithelial cell marker), CDH5 (endothelial cell marker), COL1A2 and ACTA6 (fibroblast markers). Immunity 2019 (PMID 30979687)
